Relations of Homo sapiens C16orf90 in curated interaction databases, through Pathway Commons

C16orf90 interacts with RNF123 (BioGRID) [PMID 29676528].